Antiphospholipid syndrome
Homo sapiens, Enrichr library Rare Diseases AutoRIF ARCHS4 Predictions

Set type: genes associated with a disease
Resource: https://amp.pharm.mssm.edu/geneshot/

Genes (200):
APOC1, C8A, ZC3H12A, SPHK1, PIK3AP1, CD4, LILRB1, MAN2B1, PILRA, CREG1, EPHX1, SPSB1, F9, LGALS9, C2, ADORA2A, AQP9, PLEKHO2, ACSL1, SEC16B, MMP9, STX11, TCIRG1, ITIH4, IER3,
SLC22A1, PROC, EHD1, MTND4P20, ACP5, MGAT1, TYMP, GAA, EMILIN2, APOA5, CTSS, RP5-966M1.6, CYP27A1, LACTB, SERPINF2, LILRB4, ABCD1, UNC93B1, C8B, PLAUR, HPR, TRIM25, IL13RA1, C1QA, TNFRSF1B,
LYN, GNS, CYP2C9, TNFAIP2, RELB, CXCL16, NFKBIE, TGOLN2, TOM1, IFI30, ACSM5, LAP3, CCR5, LILRB2, C1QC, SLAMF7, NCF2, BCL3, FGB, TLR2, TNIP1, GRINA, VSIG4, C4BPA, ICAM1,
IRF5, SQOR, PFKFB3, IFNGR2, IL1RN, SOD2, LILRB5, CTSA, ALB, FCER1G, NFKB1, NPC2, TMEM127, FCGRT, FLVCR2, CCR1, MAT1A, HEXB, ASGR2, FTL, C3, CXCL3, CD68, NFKB2, SOCS3,
CTSL, MOB3C, TRAF1, MSC, PIM3, HNMT, MMP19, STAB1, CPB2, OSCAR, CD163, PLG, CTSB, OSGIN1, XXBAC-BPG116M5.17, CTSD, CTSH, ARG1, ORM1, CCRL2, RAB20, TICAM1, ARHGEF10L, GPR84, DHX58,
FGL1, ARAP1, SERPINA1, HGD, CD40, LAMP1, CFB, CEBPB, PAH, ARHGAP31, AGXT, LGMN, FURIN, H6PD, SLC43A2, OGFR, SLCO2B1, IL1B, GM2A, SDS, GRN, SLC2A6, SLC15A3, NR1H3, TPP1,
CD14, ITIH1, CD302, SELENOP, SIGLEC9, C4A, CYP2C8, PSAP, AMPD3, CAPG, CD274, RASSF4, SLC2A2, NPL, MAPKAPK2, MBL2, ITIH3, PIK3R5, GK, FGA, SRC, HCK, PRKCD, SIRPA, UGT2B7,
TMBIM1, TNFRSF14, GLYCTK, F2, APOC4-APOC2, NUCB1, LITAF, IL10RA, DRAM1, ORM2, IRAK2, FTCD, SBNO2, CSF1R, NINJ1, CYBB, C3AR1, AMBP, SIGLEC1, MYO9B, RNF19B, F11, RAB7B, CTSZ, ANG
